cataract 45
Mus musculus, Alliance of Genome Resources disease annotations

A cataract that has material basis in homozygous mutation in the SIPA1L3 gene on chromosome 19q13.

Identifier: DOID:0110262
Synonyms: CTRCT45
Parent terms: is a autosomal recessive disease; is a cataract
Evidence codes: IEA electronic annotation

Associated genes (1):
- Sipa1l3 (signal-induced proliferation-associated 1 like 3): implicated via orthology, IEA based on SIPA1L3 (Hsa)
